# D-glucose import across plasma membrane

Organism: Danio rerio
Source: Gene Ontology annotations
Aspect: biological process
Evidence codes: IBA biological aspect of ancestor; IMP mutant phenotype; ISS sequence or structural similarity

The directed movement of D-glucose from outside of a cell, across the plasma membrane and into the cytosol.

Genes annotated directly (2):
- alms1 (ALMS1 centrosome and basal body associated protein): acts upstream of or within, IMP PMID:31220269
- slc60a2b (solute carrier family 60 member 2b): involved in, ISS

Genes annotated directly: involved in, IBA (7):
slc2a1b, slc2a3a, slc2a1c, slc2a15a, slc2a11b, slc2a9l1, slc2a11a

Further genes annotated to more specific terms (1):
- slc2a12 (solute carrier family 2 member 12)

Identifier: GO:0098708
Synonyms: glucose import across plasma membrane; glucose import into cell
Parent terms: is a hexose import across plasma membrane; is a D-glucose transmembrane transport
Child terms with annotated genes: glucose import in response to insulin stimulus (1)
